Prescription Drug Abuse
Homo sapiens, DisGeNET, curated associations

UMLS: C4316881
Class: Finding

Associated genes (115):
- ADARB2 (adenosine deaminase RNA specific B2 (inactive)): score 0.30; CTD; 1 papers
- ATP1B1 (ATPase Na+/K+ transporting subunit beta 1): score 0.30; CTD; 1 papers
- CDH13 (cadherin 13): score 0.30; CTD; 1 papers
- CFTR (CF transmembrane conductance regulator): score 0.30; CTD; 1 papers
- CHRM2 (cholinergic receptor muscarinic 2): score 0.30; CTD; 1 papers
- CHRNA5 (cholinergic receptor nicotinic alpha 5 subunit): score 0.30; CTD; 1 papers
- CNR1 (cannabinoid receptor 1): score 0.30; CTD; 3 papers
- CYP2D6 (cytochrome P450 family 2 subfamily D member 6 (gene/pseudogene)): score 0.30; CTD; 1 papers
- DDX1 (DEAD-box helicase 1): score 0.30; CTD; 1 papers
- DNAH8 (dynein axonemal heavy chain 8): score 0.30; CTD; 1 papers
- DOCK1 (dedicator of cytokinesis 1): score 0.30; CTD; 1 papers
- DRD2 (dopamine receptor D2): score 0.30; CTD; 1 papers
- DSCAM (DS cell adhesion molecule): score 0.30; CTD; 1 papers
- EHHADH (enoyl-CoA hydratase and 3-hydroxyacyl CoA dehydrogenase): score 0.30; CTD; 1 papers
- ETV6 (ETS variant transcription factor 6): score 0.30; CTD; 1 papers
- FAAH (fatty acid amide hydrolase): score 0.30; CTD; 2 papers
- FHIT (fragile histidine triad diadenosine triphosphatase): score 0.30; CTD; 1 papers
- GRIA4 (glutamate ionotropic receptor AMPA type subunit 4): score 0.30; CTD; 1 papers
- GRIK2 (glutamate ionotropic receptor kainate type subunit 2): score 0.30; CTD; 1 papers
- GRM5 (glutamate metabotropic receptor 5): score 0.30; CTD; 1 papers
- GRM7 (glutamate metabotropic receptor 7): score 0.30; CTD; 1 papers
- INSR (insulin receptor): score 0.30; CTD; 1 papers
- AFF3 (ALF transcription elongation factor 3): score 0.30; CTD; 1 papers
- ABLIM1 (actin binding LIM protein 1): score 0.30; CTD; 1 papers
- MSRA (methionine sulfoxide reductase A): score 0.30; CTD; 1 papers
- MYO6 (myosin VI): score 0.30; CTD; 1 papers
- NPY (neuropeptide Y): score 0.30; CTD; 1 papers
- NRCAM (neuronal cell adhesion molecule): score 0.30; CTD; 1 papers
- OPRD1 (opioid receptor delta 1): score 0.30; CTD; 2 papers
- OPRM1 (opioid receptor mu 1): score 0.30; CTD; 1 papers
- PBX1 (PBX homeobox 1): score 0.30; CTD; 1 papers
- PDE1C (phosphodiesterase 1C): score 0.30; CTD; 1 papers
- PMAIP1 (phorbol-12-myristate-13-acetate-induced protein 1): score 0.30; CTD; 1 papers
- PRKCE (protein kinase C epsilon): score 0.30; CTD; 1 papers
- PRKCH (protein kinase C eta): score 0.30; CTD; 1 papers
- QSOX1 (quiescin sulfhydryl oxidase 1): score 0.30; CTD; 1 papers
- RAD51B (RAD51 paralog B): score 0.30; CTD; 1 papers
- SLC6A4 (solute carrier family 6 member 4): score 0.30; CTD; 1 papers
- SLC10A2 (solute carrier family 10 member 2): score 0.30; CTD; 1 papers
- SLC22A3 (solute carrier family 22 member 3): score 0.30; CTD; 1 papers
- EIPR1 (EARP complex and GARP complex interacting protein 1): score 0.30; CTD; 1 papers
- CSRP3 (cysteine and glycine rich protein 3): score 0.30; CTD; 1 papers
- BCAR3 (BCAR3 adaptor protein, NSP family member): score 0.30; CTD; 1 papers
- MKNK1 (MAPK interacting serine/threonine kinase 1): score 0.30; CTD; 1 papers
- PRPF4 (pre-mRNA splicing tri-snRNP complex factor PRPF4): score 0.30; CTD; 1 papers
- PIWIL1 (piwi like RNA-mediated gene silencing 1): score 0.30; CTD; 1 papers
- NRXN3 (neurexin 3): score 0.30; CTD; 1 papers
- AKAP7 (A-kinase anchoring protein 7): score 0.30; CTD; 1 papers
- CXCL14 (C-X-C motif chemokine ligand 14): score 0.30; CTD; 1 papers
- CHD1L (chromodomain helicase DNA binding protein 1 like): score 0.30; CTD; 1 papers
- SLK (STE20 like kinase): score 0.30; CTD; 1 papers
- FARP1 (FERM, ARH/RhoGEF and pleckstrin domain protein 1): score 0.30; CTD; 1 papers
- PATJ (PATJ crumbs cell polarity complex component): score 0.30; CTD; 1 papers
- ABCC4 (ATP binding cassette subfamily C member 4 (PEL blood group)): score 0.30; CTD; 1 papers
- KLF12 (KLF transcription factor 12): score 0.30; CTD; 1 papers
- PLA2R1 (phospholipase A2 receptor 1): score 0.30; CTD; 1 papers
- LIMCH1 (LIM and calponin homology domains 1): score 0.30; CTD; 1 papers
- SAMD4A (sterile alpha motif domain containing 4A): score 0.30; CTD; 1 papers
- XPO6 (exportin 6): score 0.30; CTD; 1 papers
- FKBP15 (FKBP prolyl isomerase family member 15): score 0.30; CTD; 1 papers
- SYNE1 (spectrin repeat containing nuclear envelope protein 1): score 0.30; CTD; 1 papers
- RHBDD3 (rhomboid domain containing 3): score 0.30; CTD; 1 papers
- TIAM2 (TIAM Rac1 associated GEF 2): score 0.30; CTD; 1 papers
- FAM184B (family with sequence similarity 184 member B): score 0.30; CTD; 1 papers
- CTNNA3 (catenin alpha 3): score 0.30; CTD; 1 papers
- CD274 (CD274 molecule): score 0.30; CTD; 1 papers
- NME7 (NME/NM23 family member 7): score 0.30; CTD; 1 papers
- POLR1D (RNA polymerase I and III subunit D): score 0.30; CTD; 1 papers
- SLC45A2 (solute carrier family 45 member 2): score 0.30; CTD; 1 papers
- MPC1 (mitochondrial pyruvate carrier 1): score 0.30; CTD; 1 papers
- CHCHD3 (coiled-coil-helix-coiled-coil-helix domain containing 3): score 0.30; CTD; 1 papers
- APPL2 (adaptor protein, phosphotyrosine interacting with PH domain and leucine zipper 2): score 0.30; CTD; 1 papers
- CCDC91 (coiled-coil domain containing 91): score 0.30; CTD; 1 papers
- PACS1 (phosphofurin acidic cluster sorting protein 1): score 0.30; CTD; 1 papers
- FRMD4A (FERM domain containing 4A): score 0.30; CTD; 1 papers
- WDR11 (WD repeat domain 11): score 0.30; CTD; 1 papers
- PARVA (parvin alpha): score 0.30; CTD; 1 papers
- MYO5C (myosin VC): score 0.30; CTD; 1 papers
- TENM2 (teneurin transmembrane protein 2): score 0.30; CTD; 1 papers
- GBA3 (glucosylceramidase beta 3 (gene/pseudogene)): score 0.30; CTD; 1 papers
- XYLT1 (xylosyltransferase 1): score 0.30; CTD; 1 papers
- CSMD1 (CUB and Sushi multiple domains 1): score 0.30; CTD; 1 papers
- CDCP1 (CUB domain containing protein 1): score 0.30; CTD; 1 papers
- PCDH15 (protocadherin related 15): score 0.30; CTD; 1 papers
- FAM184A (family with sequence similarity 184 member A): score 0.30; CTD; 1 papers
- ZNF385D (zinc finger protein 385D): score 0.30; CTD; 1 papers
- TTC21B (tetratricopeptide repeat domain 21B): score 0.30; CTD; 1 papers
- THSD4 (thrombospondin type 1 domain containing 4): score 0.30; CTD; 1 papers
- SEMA6D (semaphorin 6D): score 0.30; CTD; 1 papers
- CSRNP3 (cysteine and serine rich nuclear protein 3): score 0.30; CTD; 1 papers
- ZNF606 (zinc finger protein 606): score 0.30; CTD; 1 papers
- FHOD3 (formin homology 2 domain containing 3): score 0.30; CTD; 1 papers
- COLEC12 (collectin subfamily member 12): score 0.30; CTD; 1 papers
- LRMDA (leucine rich melanocyte differentiation associated): score 0.30; CTD; 1 papers
- RTL6 (retrotransposon Gag like 6): score 0.30; CTD; 1 papers
- HYCC1 (hyccin PI4KA lipid kinase complex subunit 1): score 0.30; CTD; 1 papers
- AGBL4 (AGBL carboxypeptidase 4): score 0.30; CTD; 1 papers
- ZNF804A (zinc finger protein 804A): score 0.30; CTD; 1 papers
- CADPS2 (calcium dependent secretion activator 2): score 0.30; CTD; 1 papers
- SLC2A13 (solute carrier family 2 member 13): score 0.30; CTD; 1 papers
- XKR4 (XK related 4): score 0.30; CTD; 1 papers
- CSMD3 (CUB and Sushi multiple domains 3): score 0.30; CTD; 1 papers
- ANO4 (anoctamin 4): score 0.30; CTD; 1 papers
- BPIFA2 (BPI fold containing family A member 2): score 0.30; CTD; 1 papers
- MACROD2 (mono-ADP ribosylhydrolase 2): score 0.30; CTD; 1 papers
- MPP7 (MAGUK p55 scaffold protein 7): score 0.30; CTD; 1 papers
- SPMIP5 (sperm microtubule inner protein 5): score 0.30; CTD; 1 papers
- LDLRAD3 (low density lipoprotein receptor class A domain containing 3): score 0.30; CTD; 1 papers
- OR51E1 (olfactory receptor family 51 subfamily E member 1): score 0.30; CTD; 1 papers
- C19orf18 (chromosome 19 open reading frame 18): score 0.30; CTD; 1 papers
- ZNF366 (zinc finger protein 366): score 0.30; CTD; 1 papers
- CERS6 (ceramide synthase 6): score 0.30; CTD; 1 papers
- HSPA12A (heat shock protein family A (Hsp70) member 12A): score 0.30; CTD; 1 papers
- TMPRSS7 (transmembrane serine protease 7): score 0.30; CTD; 1 papers
- C5orf63 (chromosome 5 open reading frame 63): score 0.30; CTD; 1 papers
